Organism: Homo sapiens
Source: GenCC gene-disease validity submissions

Genes (1):
- NEB (nebulin): supportive (autosomal recessive, Orphanet) PMID:17525139

Disease: nebulin-related early-onset distal myopathy
Identifier: MONDO:0018371
